Organism: Gallus gallus
Source: Gene Ontology annotations
Aspect: biological process
Evidence codes: IEA electronic annotation

Genes annotated directly: involved in, IEA (6):
ITGA3, NUP107, NUP85, JAG1, DLL1, NUP133

Further genes annotated to more specific terms (50):
A0A8V1A7R6, ACTA2, AQP1, BASP1, BMP4, BMP7, CD34, COL4A3, ENPEP, FGF1, FGF2, FOXJ1, GATA3, GDNF, GREM1, HES1, HEYL, HNF1B, HS3ST3A1, IRX1, IRX2, KIF26B, KLHL3, LGR4, LHX1,
MYO1E, NOG, NOTCH1, NOTCH2, NPHS2, OSR1, PAX2, PDGFRB, PECAM1, PKD1, PLCE1, POU3F3, PROM1, PTPRO, SALL1, SEC61A1, SMO, SOX9, SULF1, SULF2, TCF21, TMEM59L, WNK4, WNT11, WT1

GO term: nephron development
The process whose specific outcome is the progression of the nephron over time, from its formation to the mature structure. A nephron is the functional unit of the kidney.
Identifier: GO:0072006
Parent terms: is a animal gross anatomical part developmental process; part of kidney development
Child terms with annotated genes: glomerulus development (27); pronephric nephron development (2); nephron epithelium development (43); nephron morphogenesis (26); proximal/distal pattern formation involved in nephron development (4); nephrogenic mesenchyme development (1); metanephric nephron development (19)
